Organism: Escherichia coli K-12
Source: Gene Ontology annotations
Aspect: molecular function
Evidence codes: EXP inferred from experiment; IBA biological aspect of ancestor; IDA direct assay; IEA electronic annotation; IMP mutant phenotype

Genes annotated directly (2):
- dut: enables, IDA PMID:11257499; IDA PMID:3030754; IMP PMID:319455; IDA PMID:346589; 3 more
- nudI: enables, IDA PMID:16766526; IEA

GO term: dUTP diphosphatase activity
Catalysis of the reaction: dUTP + H2O = dUMP + H+ + diphosphate.
Identifier: GO:0004170
Synonyms: dUTP pyrophosphatase activity
Parent terms: is a nucleoside triphosphate diphosphatase activity
